feeding behavior
Homo sapiens, Gene Ontology annotations

Behavior associated with the intake of food.

Identifier: GO:0007631
Synonyms: behavioral response to food; behavioural response to food; feeding behaviour
Parent terms: is a behavior
Child terms with annotated genes: conditioned taste aversion (1); suckling behavior (2); adult feeding behavior (7); eating behavior (21); drinking behavior (16)
Aspect: biological process
Evidence codes: IBA biological aspect of ancestor; IDA direct assay; IEA electronic annotation; IMP mutant phenotype; ISS sequence or structural similarity; TAS traceable author statement

Genes annotated directly (17):
- FYN (FYN proto-oncogene, Src family tyrosine kinase): involved in, TAS PMID:8264796
- GALR2 (galanin receptor 2): involved in, TAS PMID:9480833
- GALR3 (galanin receptor 3): involved in, TAS PMID:9722565
- GCG (glucagon): involved in, TAS PMID:8538742
- HCRTR1 (hypocretin receptor 1): involved in, TAS PMID:9491897; IEA; ISS
- HCRTR2 (hypocretin receptor 2): involved in, TAS PMID:9491897; IEA
- HTR2C (5-hydroxytryptamine receptor 2C): involved in, TAS PMID:7700379; IEA; ISS
- MC4R (melanocortin 4 receptor): involved in, TAS PMID:9771698
- MCHR1 (melanin concentrating hormone receptor 1): involved in, TAS PMID:10421367
- MRAP2 (melanocortin 2 receptor accessory protein 2): involved in, ISS; IEA
- NMUR2 (neuromedin U receptor 2): involved in, TAS PMID:10894543
- NPW (neuropeptide W): involved in, IDA PMID:12959997; IBA
- NPY (neuropeptide Y): involved in, TAS PMID:10698177; IBA
- PMCH (pro-melanin concentrating hormone): involved in, ISS; IEA
- PRLH (prolactin releasing hormone): involved in, IBA; IEA
- PYY (peptide YY): involved in, TAS PMID:10698177; IBA
- STRA6 (signaling receptor and transporter of retinol STRA6): involved in, IMP PMID:17273977

Genes annotated directly: involved in, IEA (6):
GAL ADM2 HCRT UCK2 GPR83 UCN

Genes annotated directly: involved in, IBA (4):
- NPB (neuropeptide B)
- PPY (pancreatic polypeptide)
- PRLHR (prolactin releasing hormone receptor)
- PYY3 (peptide YY 3 (pseudogene))

Further genes annotated to more specific terms (37):
- ACE2 (angiotensin converting enzyme 2)
- ADORA2A (adenosine A2a receptor)
- ADRB3 (adrenoceptor beta 3)
- AGRP (agouti related neuropeptide)
- APLN (apelin)
- BRS3 (bombesin receptor subtype 3)
- BSX (brain specific homeobox)
- CARTPT (CART prepropeptide)
- CCK (cholecystokinin)
- CNTN2 (contactin 2)
- CPT1A (carnitine palmitoyltransferase 1A)
- DRD2 (dopamine receptor D2)
- EN1 (engrailed homeobox 1)
- FOS (Fos proto-oncogene, AP-1 transcription factor subunit)
- GDF15 (growth differentiation factor 15)
- GFRAL (GDNF family receptor alpha like)
- GHRL (ghrelin and obestatin prepropeptide)
- GHSR (growth hormone secretagogue receptor)
- GUCA2B (guanylate cyclase activator 2B)
- IAPP (islet amyloid polypeptide)
- LEP (leptin)
- NMU (neuromedin U)
- NPSR1 (neuropeptide S receptor 1)
- NPY5R (neuropeptide Y receptor Y5)
- OPRD1 (opioid receptor delta 1)
- OPRK1 (opioid receptor kappa 1)
- OXT (oxytocin/neurophysin I prepropeptide)
- P2RY1 (purinergic receptor P2Y1)
- PENK (proenkephalin)
- PEX13 (peroxisomal biogenesis factor 13)
- PNOC (prepronociceptin)
- SLC24A4 (solute carrier family 24 member 4)
- STAT3 (signal transducer and activator of transcription 3)
- TACR1 (tachykinin receptor 1)
- TACR3 (tachykinin receptor 3)
- TMEM63B (transmembrane protein 63B)
- UBR3 (ubiquitin protein ligase E3 component n-recognin 3)
